# EIF4G1

Organism: Homo sapiens
Source: miEAA, miRTarBase mature

microRNAs (36):
- hsa-miR-1-3p
- hsa-miR-1260b
- hsa-miR-16-5p
- hsa-miR-1915-3p
- hsa-miR-218-5p
- hsa-miR-3126-5p
- hsa-miR-3150b-3p
- hsa-miR-3189-5p
- hsa-miR-320a-3p
- hsa-miR-34a-5p
- hsa-miR-4467
- hsa-miR-455-3p
- hsa-miR-4716-3p
- hsa-miR-4723-5p
- hsa-miR-4758-3p
- hsa-miR-4784
- hsa-miR-520c-3p
- hsa-miR-5698
- hsa-miR-5699-5p
- hsa-miR-615-3p
- hsa-miR-6764-5p
- hsa-miR-6765-3p
- hsa-miR-6770-3p
- hsa-miR-6794-5p
- hsa-miR-6798-5p
- hsa-miR-6825-5p
- hsa-miR-6870-5p
- hsa-miR-6873-5p
- hsa-miR-6875-5p
- hsa-miR-7106-5p
- hsa-miR-7109-5p
- hsa-miR-7111-5p
- hsa-miR-744-5p
- hsa-miR-765
- hsa-miR-7845-5p
- hsa-miR-96-5p
